P450-containing electron transport chain
Homo sapiens, Gene Ontology annotations

A electron transport chain in which one or more electron carriers operate to transfer electrons from donors to a cytochrome P450 protein or domain. Electron carriers operating in this chain include FAD-containing flavoproteins or domains, FMN domains, ferredoxins and cytochrome b5. The reduced cytochrome P450 functions as the terminal oxidase and participates in a wide range of biochemical pathways.

Identifier: GO:0140647
Parent terms: is a electron transport chain
Aspect: biological process
Evidence codes: IEA electronic annotation; TAS traceable author statement

Genes annotated directly (3):
- FDX1 (ferredoxin 1): involved in, IEA
- FDX2 (ferredoxin 2): involved in, IEA
- POR (cytochrome p450 oxidoreductase): involved in, TAS
